Naive T(Th0) cell, Undefined, Solid tumor
Homo sapiens, CellMarker 2.0

Cell Ontology: CL:0000898
Papers: CAR T Cells for Solid Tumors: New Strategies for Finding, Infiltrating, and Surviving in the Tumor Microenvironment. Frontiers in immunology 2019 (PMID 30804938)
Tissue: Undefined
Condition: Solid tumor

Marker genes (2):
- CD45RA: review (PMID 30804938)
- SELL (selectin L): reported as CD62L; review (PMID 30804938)
